# PE(18:3(6Z,9Z,12Z)/18:3(6Z,9Z,12Z))

Organism: Homo sapiens
Source: Harmonizome dataset HMDB Metabolites of Enzymes
Set type: metabolite
Association: protein-metabolite associations by manual literature curation
Measurement: association by literature curation

Genes (42):
- ABHD4 (abhydrolase domain containing 4, N-acyl phospholipase B)
- ATP10A (ATPase phospholipid transporting 10A (putative))
- ATP10B (ATPase phospholipid transporting 10B (putative))
- ATP10D (ATPase phospholipid transporting 10D (putative))
- ATP11A (ATPase phospholipid transporting 11A)
- ATP11B (ATPase phospholipid transporting 11B (putative))
- ATP11C (ATPase phospholipid transporting 11C (ATP11C blood group))
- ATP8A1 (ATPase phospholipid transporting 8A1)
- ATP8A2 (ATPase phospholipid transporting 8A2)
- ATP8B1 (ATPase phospholipid transporting 8B1)
- ATP8B2 (ATPase phospholipid transporting 8B2)
- ATP8B3 (ATPase phospholipid transporting 8B3)
- ATP8B4 (ATPase phospholipid transporting 8B4 (putative))
- ATP9A (ATPase phospholipid transporting 9A)
- CEPT1 (choline/ethanolamine phosphotransferase 1)
- NAPEPLD (N-acyl phosphatidylethanolamine phospholipase D)
- PEBP1 (phosphatidylethanolamine binding protein 1)
- PEBP4 (phosphatidylethanolamine binding protein 4)
- PEMT (phosphatidylethanolamine N-methyltransferase)
- PISD (phosphatidylserine decarboxylase)
- PLA2G10 (phospholipase A2 group X)
- PLA2G12B (phospholipase A2 group XIIB)
- PLA2G1B (phospholipase A2 group IB)
- PLA2G2D (phospholipase A2 group IID)
- PLA2G2E (phospholipase A2 group IIE)
- PLA2G2F (phospholipase A2 group IIF)
- PLA2G3 (phospholipase A2 group III)
- PLA2G4A (phospholipase A2 group IVA)
- PLA2G4B (phospholipase A2 group IVB)
- PLA2G5 (phospholipase A2 group V)
- PLA2G6 (phospholipase A2 group VI)
- PLD1 (phospholipase D1)
- PLD2 (phospholipase D2)
- PLD3 (phospholipase D family member 3)
- PLD4 (phospholipase D family member 4)
- PLSCR1 (phospholipid scramblase 1)
- PLSCR2 (phospholipid scramblase 2)
- PLSCR3 (phospholipid scramblase 3)
- PLSCR4 (phospholipid scramblase 4)
- PLSCR5 (phospholipid scramblase family member 5)
- PLTP (phospholipid transfer protein)
- SELENOI (selenoprotein I)

Link: http://www.hmdb.ca/metabolites/HMDB09127
